Organism: Xenopus tropicalis
Source: Gene Ontology annotations
Aspect: cellular component
Evidence codes: IBA biological aspect of ancestor

Genes annotated directly (1):
- crlf1 (cytokine receptor-like factor 1): part of, IBA

GO term: CRLF-CLCF1 complex
A heterodimeric protein complex that is composed of cardiotrophin-like cytokine factor 1 (product of the CLCF1 gene) and cytokine receptor-like factor 1 (product of the CRLF gene) and is secreted into the extracellular space. The CRLF-CLCF1 complex is a ligand for the ciliary neurotrophic factor (CNTF) receptor complex.
Identifier: GO:0097058
Parent terms: is a extracellular protein-containing complex
